# PMC5987482-12864 2018 4810 MOESM6 ESM.xlsx-Risk Up Down-Unnamed 7

Organism: Homo sapiens
Source: Enrichr library Rummagene signatures
Set type: gene sets mined from supplementary tables of open-access papers
Resource: https://rummagene.com/

Labelled up (16):
CD36, CD3G, CD44, HLA-DMB, HLA-DOA, HLA-DQA1, HLA-DQA2, HSPA1L, HSPA4, IL11RA, IL1A, IL1R1, IL2RA, IL4R, MME, RFXANK

Study: PMC5987482
